Disease: Lactose Intolerance, Adult Type
Species: Homo sapiens
Database: Rat Genome Database disease ontology annotations
Identifier: DOID:9006147
Synonyms: Adult Lactase Deficiency; Disaccharide Intolerance III; Hypolactasia, Adult Type; MCM6-RELATED CONDITION; NONPERSISTENCE OF INTESTINAL LACTASE
Parent terms: is a lactose intolerance
Evidence codes: EXP inferred from experiment; IAGP association of genotype and phenotype

Genes annotated directly (1):
- MCM6 (minichromosome maintenance complex component 6): EXP from CTD; IAGP from ClinVar; IAGP from OMIM
